# cell-cell recognition

Organism: Bos taurus
Source: Gene Ontology annotations
Aspect: biological process
Evidence codes: IEA electronic annotation

Cell recognition between cells. May involve the formation of specialized cell junctions.

Genes annotated directly (1):
- ST6GALNAC6 (ST6 N-acetylgalactosaminide alpha-2,6-sialyltransferase 6): involved in, IEA

Further genes annotated to more specific terms (31):
A0AAA9ST46, ADAM18, ADAM2, ADAM3A, CD6, CD81, CD9, DCST1, FER1L5, FETUB, FREY1, IZUMO1, LOC100847151, LOC101910148, LOC112442047, LOC112442048, LOC112445787, MSN, PRF1, PRSS37, PRSS55, SPA17, SPACA4, SPESP1, TMEM81,
UBAP2L, VDAC2, ZP2, ZP3, ZP4, ZPBP2

Identifier: GO:0009988
Parent terms: is a cell recognition
Child terms with annotated genes: immunological synapse formation (4); sperm-egg recognition (27)
